# transitional Dendritic Cell, bone marrow

Organism: Homo sapiens
Source: Human Reference Atlas ASCT+B tables
Organ: bone marrow
References: https://doi.org/10.1182/blood-2004-02-0769

Gene markers (4):
- CD22 (CD22 molecule)
- AXL (AXL receptor tyrosine kinase)
- SIGLEC6 (sialic acid binding Ig like lectin 6)
- FOSL1 (FOS like 1, AP-1 transcription factor subunit)

Protein markers (6):
- CD36+
- CD235alo
- CD45lo
- CD71+
- CD117+
- CD105+

Located in: Bone marrow
